SMARCA5 (SNF2 related chromatin remodeling ATPase 5) (part 1 of 2)
Homo sapiens, GTRD 20.06

Method: at least one ChIP-seq meta-cluster of the factor in the promoter, -1000 to +100 bp from the transcription start site

Bound genes (5239):
ENSG00000241975, ARHGEF16, MIB1, CT45A10, HUS1, PCNX2, MIR2113HG, KIF16B, KDM4D, SNX12, TUBA1C, IQCN, ZNF3, SYT17, SYNCRIP, IVD, CDK12, ATXN2L, TFDP2, YWHAH, ENSG00000244422, AL031775.2, NDUFV3, NOTUM, CFAP107,
EZH2, ABHD6, KIF22, UBE4B, HECTD2, IGFLR1, DPH7, RTN4, RPL37A-DT, PRKAA2, LIN7B, RUNX3, ZNF512B, FCGR2A, MEPCE, MEAF6, ENSG00000230955, IKZF2, IGLV6-57, SRCAP, FARP2, ENSG00000228293, MT-TW, ENSG00000271938, MFSD6,
PSME2, POLD2, NR2F2-AS1, PHLDB1, SAP130, MON2, ZNF354B, CBLL1-AS1, CDK18, ZYG11B, KRTAP10-3, VPS13B, AC064807.3, CCDC28B, SNAI2, PTPN18, SRGAP1, POLR3B, PIAS2, ZBTB10, LOC124900316, AC011473.2, UNKL, GFUS, FAM20B,
GRK6, HES2, HDGFL2, SKOR1-AS1, STX4, AL139807.1, LATS1, AC001226.1, AL133342.1, TRAM2, PLK2, ENSG00000225173, ENSG00000225446, VPS25, SGF29, PRKCH, HDAC6, TMCC1, HTT, TPD52, ALG1L2, ENSG00000254860, MYO18A, STEAP1, SRCAP-AS1,
MRPL38, VIM-AS1, UGGT2, NMUR1, CCDC127, HIRA, PTBP3, USP17L24, AC087239.1, OR5AM1P, TMEM200B, ZSWIM7, METRN, R3HDM2-DT, ANKRD20A3P, ENSG00000148362, PRICKLE3, TRIB3, RPEL1, SLC25A15, ENSG00000204872, MRPL40, MPLKIP, ZBTB35, MIS12,
DDX3X, AP000350.5, NAE1, ENSG00000197912, IFITM2, LNCOC1, PBX1, AC022364.1, PIM1, HSP90AB1, CRBN, RABIF, AC106028.2, ATP13A3, MRNIP-DT, AL353771.1, MCCC2, ZNRD2, KDM6B, ENSG00000158169, ADSS1, LINC02443, TRAK2, PDE2A, ENSG00000277583,
CCNY, ENSG00000280269, DAPP1, MRPL34, ELAC2, EIF3F, URI1, HAGH, PPP4R1, ZNF48, ENSG00000203321, RNF166, AC076968.1, SEC23IP, KHDC1, PPP6R3, MIR1302-3, RRP15, DDX11L10, BCL2L1, ALKBH1, SS18L1, LSM5, SMURF2, RRAD,
ENSG00000229104, PSMC3IP, TP53BP2, PKN1, TRIOBP, FCHO1, ABCC5, FBXW7, C12orf74, RPL13A, ATXN1, TMPRSS6, DDX1, PRKACA, ZNF891, C1QTNF6, SLC35H1, DHRS13, SMAP2, TRAF1, XPNPEP1, UCHL5, APBB2, OTUD3, SLC15A4,
MIR1295A, RNU7-27P, LPCAT1, RPS2, PTGR1, PRKAG2, CLIP2, ENSG00000254067, NKTR, TGFBR3, PET117, UBTD1, SRRM2-AS1, DAAM1, PIANP, CSDE1, AL354813.1, AP001172.2, MIR3665, AL033528.2, DMWD, RO60, LZTS2, WWC1, SAMD8,
AC009133.2, AP3D1, LRRC27, MARCHF7, PDLIM3, LARS1, ARHGEF11, MAFA, AL162591.2, FOXK2, PNPLA6, ENSG00000280331, VPS52, CLU, EIF4EBP2, DNPH1, PBX3, NANOS1, MTMR10, ALDH1A2, ZNF605, AC009961.1, CA14, ENSG00000241146, ADCY3,
AL645939.4, ENSG00000257169, URAHP, PPP1R14B-AS1, FZR1, APOLD1, RAG1, ENSG00000261029, CNTD1, AC006504.7, GLIPR2, MELTF, ESR1, CCT6A, DENND5B-AS1, MYO1D, CITED4, KRTAP5-14P, PDE2A-AS1, PRRT1B, PGLYRP2, AC078846.1, ENSG00000215464, ENSG00000229559, CREM,
GTF2E2, FOXM1, MAP7-AS1, ZNF212, TMEM9B, AL139246.5, RCC1, SLC7A1, KANSL3, TRIM47, BCR, PPP6R2, TOMM22, POU1F1, RNFT2, PCYOX1, SDHA, ESCO1, ENSG00000258591, ZSWIM3, OXCT1, SP7, ZNF274, FZD2, NDUFB10,
VAV3, ENSG00000224032, HOXA6, ENTPD1-AS1, SEPTIN4, CASD1, KIAA1191P1, POLM, TLK1, ZFYVE21, LRRC49, CRYBG1, MIR5087, NCOR2, FLYWCH1, JAG2, RUSC1, ZFYVE28, MIR449C, RNF213, VXN, RN7SL181P, RPL21P29, PMP22, ENSG00000280152,
ENSG00000213160, PRMT9, NME1-NME2, PLCD1, CNN1, AC073957.1, SBDS, GTPBP3, ENSG00000260742, MACROH2A1, GPCPD1, RIN1, RPL18, SRP9, AL390066.1, PRR29, AC243967.3, TMEM185B, AKAP19, CNEP1R1, TAPT1, S100A1, P4HA1, ERC1, NEK6,
EXTL3-AS1, SPMIP4, CUX1, SMARCD2, RNU6-348P, LINC02980, ATG12, Z97653.1, ITGB4, ATP6AP1, SLC7A6OS, SPC24, CALM3, SNED1, KMT5B, PIGO-AS1, MIA2, RNF149, ACVR2B, MEIOB, LINC02941, EVA1B, SEC62, MAD1L1, TUBA1B,
RPL5, PXN-AS1, PDPK1, SYVN1, DRG2, PSME1, PRDM2, DNAJC25-GNG10, PXK, AC079610.1, KIF1B, MYO1H, PSMG1, STK40, BCRP2, CD101, LINC01322, ZBTB6, SPRYD7, ENSG00000185168, ENSG00000237092, ENSG00000258285, ENSG00000226747, ENSG00000213778, AC132872.2,
ENSG00000225689, AFDN, ENSG00000249947, AC087289.1, VARS2, ANKRD36, BNIP3P26, AC005944.1, ZNF337-AS1, TANC2, ABCA7, ENSG00000229334, ATP11B, SLC35F2, DYNLT2B, ENSG00000257287, VAV1, USP10, AC022182.1, ABHD14B, NDUFA3, CHFR, PARAIL, BRD10, ARHGEF2,
ENSG00000280607, MKRN2, ITPRID2, FHOD3, PDXP, SLC20A2, CTXND1, PAIP1, MAGIX, INTS8, PPFIA3, PCBD2, RPL30P12, B9D1, BNIP1, ZNF700, IRF2BP1, ZFP62, MPG, FAN1, MAF1, ENSG00000254610, AC097173.2, ENSG00000257773, KRAS,
TSPAN14, ENSG00000171570, MIA2-AS1, SLC6A20, ARHGAP8, ENSG00000230641, LINC03021, NSMCE1-DT, PREP, ENTPD4, SYNRG, DAND5, LINC03065, ZNRF2, EMD, SPPL3, LSM11, FAXC, ALDH3B1, COLGALT1, ABCD4, ENSG00000105793, ZNF343, HAS2, RCE1,
OLA1, VMP1, PAPSS1, HIBCH, KIF21A, NELFA, ARMC10, RPS19, PCGEM1, ENSG00000238166, FBXO11, PSMB9, PITX3, TPT1, ZFAND4, TLCD4-RWDD3, CTTN, FNDC3B, SEC23A, LINC00680, BBX, FBXL14, C1GALT1, SMG8, GMNN,
CDH23, EIF2B4, GVQW3, CEBPG, CYP3A5, CAPN2, ASPSCR1, LINC01978, PRAME, RPL6, TRAPPC14, ENSG00000232065, ERO1A, GPR141, LOC100421622, RAD52, OLFM1, CCDC3, ENSG00000223398, FUT1, ENSG00000239203, SEC22B, ENSG00000255198, ENSG00000279581, ZC3H12A,
SAMD13, CNTRL, APOBEC3D, TALDO1, ENSG00000255276, HDAC1, AC073314.1, LRG1, LINC00853, AGBL3, TPRG1, INPP4A, KLHDC8B, TIPE1, GHET1, MAZ, AC016586.1, EPDR1, ARL16, ENSG00000226211, EPS15, MGAT5B, NLRC5, NSD3, DISP1,
ATP6AP1-DT, CYP51A1-AS1, ENSG00000254363, TTC39A-AS1, COMMD5, RGMB, GGPS1, F11R, TSC22D2, RN7SL1, LINC00457, ENSG00000275386, RBBP5, CRYBG2, PPP3R1, STK4, PXMP2, NCOA7, PTOV1, ENSG00000256514, KRTAP5-AS1, FAM120AOS, MROH1, GTF3C2, ZNF569,
HSPA6, ENSG00000168852, SUGT1-DT, SLC9A2, ATP6V0E2, SPAG9, ENSG00000224366, LOC101927609, ULK3, ENSG00000267764, GRTP1-AS1, ENSG00000260565, ANK3, SRSF9, DCTD, ATXN7L3, VPS51, LTC4S, TNRC6C, ENSG00000267740, ARNT, NIPA2, YPEL2, NELFB, ENSG00000233937,
DYNLL1, AC006116.6, ZFX, CIROZ, MGAT4B, TYW1, AC022784.2, VTA1, ZNF764, PDLIM7, ENSG00000239828, ENSG00000279084, PCBP1-AS1, KRR1, NFKBIZ, HACD2, IL17RB, Y_RNA, ARFRP1, R3HDM4, SNX8, CD74, GIPC1, SLEAR, UHRF1,
AC005972.1, IL6R, SCGB2B2, LONRF1, PPHLN1, HNRNPK, SSUH2, IL33R, TTLL5, PSCA, USP38, RNU6ATAC, AC022509.4, TTC39C, AL645608.1, TMC4, RAB11FIP1, NLN, HEMGN, ATG4D, CDC42BPA, ZNF774, EFHB, BMP1, LINC00910,
GTF2H2C, USP14, ANKRD20A5P, CNTNAP1, UBE2M, CDK13, POC5, CCNB1, IGFBPL1, ENSG00000272277, GLCCI1, RNU6-244P, GUSBP1, IREB2, TTC28, ARAF, RRP1, PITPNM1, NSUN6, KCNIP2, PLEKHF2, TMCC3, FLNB, TMPRSS9, TSPAN33,
CDC37L1-DT, ADORA2A, TMEM250, KIAA0232, REST, ZMYM5, LYPLAL1, ENSG00000266904, ZBED5-AS1, TRAF3IP2-AS1, STX10, IBA57, CDK19, SERAC1, LINC02749, KDM3B, PFN2, NPAS2, NFKB2, RN7SKP91, TDRD3, RPL26L1-AS1, SNX29, SBF1, AC136431.1,
TJP3, EIF4A3, SUCLG1, GKAP1, CRTC3, MOB3B, ACADVL, ENSG00000249686, GGT1, AP003419.3, SAMD10, PURB, CHID1, NECAP2, ETFDH, EXOG, NEDD1, SLC49A4, ANKRD13D, RC3H1, CDIPT, ENSG00000205534, PDE8A, SLC25A42, IAH1,
ENSG00000260209, SEC14L1, TYSND1, SEC61A2, AP001178.3, CHD8, ENSG00000004866, AP4B1, ITIH1, UBE2L3, VLDLR-AS1, USP42, ATF6, ZNF425, CACNB3, KLHL28, SHQ1, ENSG00000249406, EOLA1-DT, RUBCN, PPP2R5A, MRPL3, MARCHF2, GALNT11, RNA5SP239,
GPRIN1, TARBP1, AL161729.2, UQCC6, PNMT, ENSG00000197536, CFL1, WARS2, STKLD1, SNAP47, SNORD38A, PHF20L1, GTF2E1, SOCS3, THAP3, RAB5B, PTOV1-AS1, DEPDC5, C1orf185, CDV3, RAB8B, RAB14, PRMT7, RNF7, KIF26B,
ARHGDIA, TMPRSS13, POLR2L, PEPD, ZZZ3, OSM, CDYL-AS1, ATP6V1G2, ENSG00000269516, HLA-DPB1, RPAP1, KLC2, EML5, ZNF771, RPRM, SERPIND1, UBIAD1, PSMC4, AL121809.2, RN7SL521P, SNAPC5, SH3GLB1, FHIP2B, ENSG00000223478, SWAP70,
ALDH3A1, EIF3G, SLC2A9-AS1, RBM17, RILPL2, ENSG00000253204, DDX17, CNKSR3, NALT1, UBE2Q2, PRPF6, TMCO4, ENSG00000275033, ENSG00000231703, STXBP6, ZMYND11, COXFA4L3, ELL3, RPN2, MYEOV, GEMIN7, OR2Q1P, ENSG00000277099, STUM, QSOX1,
ENSG00000177337, TMEM263-DT, ARHGAP45, CUTC, KLK15, ENSG00000237854, GORASP1, IGLV2-33, DNPEP-AS1, KLHL8, HYAL3, MTMR12, AGO2, STRADA, RHPN1, MIR548AW, BMS1, MED17, PDS5A, AL450344.3, AHCY, ENSG00000236153, ZFAND1, ARMC5, CLK3,
ENSG00000266858, CT75, MIR6881, MT-ND4L, SSX2IP, ZNF219, STAT1, KLF11, RRP9, ZCCHC4, RPL26L1, TUBA4A, KIF2C, NAIF1, SNIP1, CALM1, TNFRSF10C, TBL2, ARHGEF28, DNAJC24, IRAK2, EPC1, HS1BP3, PEG3, TRIM36,
HOXB5, ABR, IKZF4, SPESP1, NACC2, POLR2D, RN7SL169P, TMOD3, CELF1, PRELID3A, JADE2, GRIK4, ENO3, VAPA, CCDC47, MAP2, USP22, ENSG00000272438, DUX4L28, RPS20, R3HCC1, CNOT11, SATB1, AC093157.2, ENSG00000197099,
ILRUN, ARHGAP12, MAPK8, LINC00667, MCM10, NEDD4, SLC36A3, AP000781.1, COMMD2, OR2I1, LOC101929488, SHROOM1, OR55B1P, BLTP3A, TMED2, SULF2, BAZ2A, SEMA3D, MRPL32, ENSG00000273654, RSF1, WDR91, RGS1, PCSK4, C21orf58,
MSH4, B3GLCT, KAT2B, PSMB7, CIB2, PRKCA, SLC19A2, GTF3C5, CFAP97, WDR6, SGSM1, MIR7153, AP001267.4, RAP2C, CHRAC1, MGST2, ERMP1, NR6A1, ZC3H14, ALKBH2, MXI1, ENSG00000271949, TRGV1, AC008083.3, EME2,
FHL1P1, NAGLU, TECR, ARPC4-TTLL3, POLRMT, AC068898.1, MFSD2B, LMBR1L, BBLN, AL023806.1, TLCD4, NSMCE4A, METTL26, PPAT, NUDT21, ODAD1, ATAD2B, ENC1, BACE2, LMF2, PSD4, CT62, IQCE, CNBD2, POLR1F,
AC022392.1, CACNG5, SELENOM, AP003068.1, TUSC1, ST6GALNAC6-1, OPRL1, ANKLE2, CYLD-AS1, B4GAT1, OR11K2P, MIR6715A, ZNF767P, PLXDC1, NKAPD1, LINC00933, PARVG, FADS1, AC004803.1, FERMT2, PRR29-AS1, FBXL8, BOD1L1, MIR3173, MAST3,
AP002360.2, WNT5A, KMT2A, ISOC2, CDKN2C, ABCA3, PLEKHM1, LINC01089, HECTD1, MT-CO1, TPST2, GTF2IRD2B, CENPV, ZBTB20-AS1, LINC02684, BRD2, GAREM2, ZWILCH, TBX6, ZC3H7A, NBPF11, FBXL16, OAS2, ATE1, ENSG00000260443,
NFKBIA, ACAT2, ATF7IP, ENSG00000232022, MOK, TARS1, MIR4515, METTL3, CFAP418, SLAMF6, STK11, LOC100533852, DPH5, PRKAB1, MYNN, LUC7L, AC034114.2, MX1, FBXW2, ANKS6, UBE2Q1, KXD1, TADA2A, CSF3R, UBALD2,
PCYOX1L, OSTM1, SNORA61, PDCD6IPP1, CANX, TMC6, PPAN, TRPC4AP, ENSG00000260173, NUP155, CD86, LZTS3, FZD4, AC124067.4, MIR1538, SYCP2, ASH1L, RNU7-116P, LPIN3, ZNF184, DTWD1, DENND1C, ASB6, RRAS2, SPG11,
NXPH3, ADAMTS7, AC090360.1, CRYM, POLR3A, AL512306.3, SUGT1P3, ZNF570, ACP2, ELOVL2-AS1, CAAP1, UNC13D, CACNA1A, CSTF1, SLC25A22, B3GNT5, ARMC7, SYNPO2L, INTS4, MIR4530, ZDHHC8BP, AC147067.2, ALPL, PLAC8, SLK,
EDN2, KCNQ2, MRNIP, LINC02709, ENSG00000259753, PCM1, MIR4521, CUL3, MNX1, CLDN7, ADRA1A, CCDC107, ZNF462, LRRC8C-DT, ARPC4, CLASRP, TPD52L2, ENSG00000277542, TMEM87B, MTA1, LRRC25, ZNF438, ACTR6, AC144450.1, RALB,
RHOT1, AC020661.4, TRAPPC5, SCARB1, VPS35, SIN3A, ZNF141, LPGAT1-AS1, PEX10, QKI, ENSG00000280671, PHF24, RNF19A, TTLL7, CCDC177, ENSG00000228242, THAP5, C1orf53, TM7SF2, MIDEAS, PAWR, CNIH1, ENSG00000248740, PCSK7, RNF185,
CKS1B, RPL11, AC133550.3, NIPAL2, SIRT4, BLVRA, PLEKHG5, IRF2BP2, ZNF484, KRTAP5-5, RAC3, RNU6-777P, ENSG00000259251, SPECC1L, SLC39A9, AC022098.4, MADCAM1, AL139286.2, CHRD, HSP90AA1, LINC02613, RP1, AC026741.1, AC131235.3, DMTF1,
CABLES2, GNAL, COPZ2, TIGD6, SCIRT, MLXIP, GOLPH3, FAH, SRC, PER2, FTCD, METTL25, PLAC9, MRO, ALDH7A1, RAN, ZNF318, TMEM126A, TNNT1, ADAM11, BANK1, EVC2, ERN1, NEU4, DYNC2I1,
PRKACB, NME1, SORT1, AC018695.6, ZNF696, HIVEP2, RPL23A, MAP3K5, PLEKHH1, CSK, DIXDC1, CDR2, DNAH14, KMT2C, LOC124900372, HCG9, CHCHD6, PRPF18, TRNAU1AP, EPB41L4B, VWA8-AS1, COIL, METTL9, CAD, AGPAT2,
INTS12, HELLS, ANKRD11, C2CD4C, PIGO, BEND3, KCNMB3, Z93930.2, ENSG00000272741, NUDT17, AC005779.2, FAM133B, MRPS15, PPARGC1B, AP2A2, LYSMD1, EEIG1, ENSG00000268173, ENSG00000263958, CNOT12, MRPL4, CDC73, MYO5B, ENSG00000163156, ZNF641,
SH3GL1, EFCAB14, HGS, TRMO, BMI1, PTPA, CDC42EP4, TIMM44, ALG10B, EHMT1, TSNARE1, ENOSF1, ZNF554, FAM131B-AS2, CCNC, SYTL1, STUB1-DT, SLC17A9, CSRNP1, ANKRD13C, G6PD, STIMATE, CDK2AP1, LRRC34, ENSG00000273049,
NIN, THEM6, ENSG00000259372, AC120024.1, SDHAP4, ANO6, ENSG00000279283, CRAT, RERE, AC134043.2, NQO2, AKAP9, ENSG00000141858, CAPS2, DOLPP1, RIOK1, CATSPERG, NDUFA6, ENSG00000230953, LIPC, RANBP3, DAG1, BAIAP2, ENSG00000280453, IDE,
LINC02482, MIR5091, ERP44, STAU2, LGALSL, ENSG00000281808, KRT4, CCDC66, ENSG00000228191, GYS1, KHDRBS3, ENSG00000258325, ENSG00000273750, ABCA17P, SUDS3, PPP1R8, TDP2, SLC29A3, NDUFC2-KCTD14, CDC25B, ARAP2-AS1, MIR6790, NOL6, DDX51, SEMA6A,
RPLP0, AC114803.1, MIR34AHG, NBPF12, ENSG00000267737, ZNF487, CIAO3, SYNGR3, LINC02115, ZBTB20, BTBD2, SLC33A1, GRK5, MLLT10, EEF2K, ENSG00000256155, RAPGEF2, SLC23A1, ASPH, ADPRS, CHORDC1, SPCS3, NCSTN, MED16, KDM5C,
C1orf216, RUFY3, ENSG00000279799, VTRNA1-2, FMO2, WDR5, ENSG00000244479, CYTH1, ZNF408, NT5DC3, WDR41, ENSG00000253669, SETD6, DNM1, ENSG00000259953, PCDH1, ENSG00000271380, DENND5B, TBC1D19, AC005618.1, ALG3, ENSG00000064489, LINC02868, RPS20P33, MIR4505,
PLSCR5, DOCK1, DNMT3B, TMEM167A, ZXDC, ENSG00000225806, APOL2, LRRC37A14P, ENSG00000215838, VPS13D, PNPLA7, DCAF6, DEF6, ENSG00000267475, RAB11B-AS1, ENSG00000273062, EIF4G3, TMEM186, ZNF236-DT, CDK9, SLC4A11, FAM171A2, UBA6, TNS2, KDM7A-DT,
MRPS34, NOXA1, FZD4-DT, ZNF548, GPX1, YIF1B, IFFO2, PIM3, LRRC8C, ACBD5, SYBU, PEX14, RPS23P10, ANKRD19P, ENSG00000223768, GPX8, B4GALT7, ANKRD62, DISC1, SMIM29, DERL2, SMARCAL1, LILRB3, NRSN2, FAM78B,
POFUT3, TRPV4, BCAS4, SLC60A2-DT, AL021878.2, ABCB10, TNFRSF10B-AS1, KLHL22, INTS1, RHOBTB2-AS1, MIR760, MACO1, DHTKD1, ZGRF1, TRIM55, NDUFC1, INKA1, ENKD1, PIP5K1B, GDF15, ESAM-AS1, SPHK2, ENSG00000283189, PHKB, GAMT,
CCDC22, ABITRAM, PIGC, SARM1, ZFTRAF1, DMXL2, RPL32, CHDH, SHISAL2A, SRXN1, XPO4, ENSG00000280129, AC064836.3, LINC01503, PKM, ENSG00000230438, RNF187, MB, AL031665.2, ENSG00000257327, PIGZ, SNORC, RNU6-680P, CSTPP1, MRPS6,
PRAG1, ROR1-AS1, FASTKD4, DENND3, IFT25, TJP1, MTERF1, PEX3, TARS3, CASTOR1, SMG1P1, PTK2B, AL162231.2, MRPL58, JMJD4, SLC16A10, AC027644.3, CNOT4, PAFAH1B1, RHCE, EEF1A1, ABHD3, SNHG7, MGRN1, NIPBL,
YBX3, AKT2, NDUFS6P1, RPS21, ENY2, AC011352.1, RBM47, UQCR11, FOSB, AC005537.1, SLC22A23, SERTAD3, AC098850.2, POLR3E, WIPF2, PUS7, AC111170.2, ENSG00000267179, CCDC6, TGFB3, WDR70, UBXN2A, CCBE1, BAZ2B, NUCKS1,
ZNF579, SNRNP35, TMEM123, RPS14, MARCHF3, PPP6R1, TMEM9, CARM1, SNAPC4, DDX11L2, SEMA3B, GNA13, GRM4, NDUFA10, MICB, TBCD, NFIA, RHOA, ENSG00000272081, MRPS28, TMEM198B, KIAA1671, ERP27, PIGBOS1, MTHFD1L,
IFNGR2, YJU2B, ENSG00000250634, LINC00499, CCDC61, PIP5K1C, PRDM8, MIF4GD, NOC4L, FRG1-DT, ZNF419, RHOT2, BAIAP2L1, ZSCAN9, MED23, DUS3L, ENSG00000215154, CYB5D2, MIB2, ENSG00000266984, EIF1B, FAM162A, FUS, CRKL, SNORA23,
ATXN7L1, SLC9A3-OT1, AKAP7, EFNB1, CLEC16A, MFSD12, PAXIP1, FUT8, CYB561, FAM110B, GRAMD1C, ENSG00000253603, GRIN2A, ZDHHC12, AL512625.2, SCRN2, KIAA1958, ENSG00000226435, STX3, TMEM25, XKR4-AS1, KIFC1, NOL4L, KLF2P2, CRYBB1,
TACC1, CARD14, AKAP1, DNTTIP1, ALOX15P2, MVB12B, SYCP3, IL12RB1, KDELR1, CTIF, PFKP, SSBP4, ENSG00000181355, ENSG00000260774, PHC2, EED, GADD45B, INAFM1, LIPT2, ANKRD52, CLIP1, NHSL3, ZNF593, SHANK1, NIPAL3,
YME1L1, TMBIM6, TBC1D10A, NRG4, ENSG00000226900, ENPP3, ATOX1, AC068473.5, AC097358.2, AC093752.2, POLR3C, EYA1, CP, ATP8B3, FBXO34-AS1, ENSG00000272657, SAMD4B, IDH3B, NRSN2-AS1, IMMT, SINHCAF, ENSG00000204055, ATP5MJ, PPOX, RN7SK,
EXTL3, MMP28, JAG1, ENSG00000245526, MSMP, CEP170B, HEATR5A, DPF1, ANKRD17, RPS20P23, LRCH4, CD226, CORO2A, PNRC1-DT, DUSP11, MIR6715B, USP35, GRN, ENSG00000178636, AACS, RN7SL784P, PRSS8, TOR1A, PKN3, ENSG00000251535,
SPECC1-DT, RAB13, ETV3, ATP2A2, C3orf80, EPRS1, PLEC, FBXO34, CCDC18, TOX2, HIC1, AC108488.2, PHC3, AQR, SLC25A39, VEZT, MRPS16, UBE2E2-DT, KCND1, LINC02366, SERINC5, DCUN1D1, PTPRF, WAC, SLC4A7,
DOP1A, SCRT2, TBCK, UPP2, LINC02168, AC013394.1, ZPBP2, AC092567.1, ENSG00000236318, TBC1D5, SAXO3, DUSP22, MAPKBP1, ENSG00000230860, HOOK2, ZNF827, ID2-AS1, GNAT1, ARHGEF10, FOXD3-AS1, HCG18, PDK3, U47924.2, DDAH2, MOB3A,
ENSG00000241879, MRPS30, AC024610.2, TRIP10, AC079305.1, BACC1, ENSG00000249372, ZNF296, MTCL2, ZNF391, TRBV13, SMG6, FMO5, SNX30-DT, FCSK, SNHG20, IPO4, PTK2, CEACAM19, RHOF, PDCD4, LRRC8D, HDAC4, ENSG00000253618, RNF216,
TOP2B, RABGGTB, ABHD14A, AC008667.4, CCDC9, CKB, FAM228B, TFE3, SEC24B, LOC105371240, TUFT1, SOS1, SLC5A3, FAM3C, ADGRG1, RPS3, RAB4B, ARMH1, HDGF, RPS18, AP002893.1, PLAAT3, MC5R, ZNF217, CCDC59,
BPTF, EVC, ANXA2R, CD37, MAPDA, ENSG00000253549, TMED8, ANKRD27, NECAB2, LINC01962, RHBDF1, PRDX6, TNFRSF8, AC009570.1, AP5Z1, THOC7, NAV2, DTNA, AL162595.2, HERC1, PHF19, HMGA1, ASRGL1, TONSL, AZGP1P1,
HSF2BP, ENSG00000254536, UBE2Z, NICN1, LDLRAP1, FAM234B, WDFY3-AS2, AL356859.1, COL4A6, PHF10, TRMT61A, CPNE7, PCK2, RNF214, ENSG00000243479, OTUB1, POU2F2, TNFRSF19, EOLA2-DT, FAM151B-DT, MEI1, ENSG00000274798, RAB3IP-DT, MRPL39, KREMEN2,
MTMR14, UIMC1, S100A11, NIBAN3, AC007250.1, SPOCD1, SNAP91, MIR4493, TANGO2, SULT2B1, TCF12, DEFB132, TMEM39B, RILPL1, INO80C, CCDC90B, ENSG00000273767, SGO2, ST6GALNAC6, PHF21A, ENSG00000260282, CLCF1, DNMT1, CYBC1, HSPE1P22,
NEURL3, BTAF1, CAMK2G, RAET1L, SNHG17, STX16, MRPL41, NTHL1, CCNI2, AL118522.1, SEPTIN7, H4C2, NAA80, MGST3, SLC25A51, RNU4-31P, LATS2, CCNQ, ENSG00000269761, PRRG2, BCAR1, TIGIT, GAS2, ARL2-SNX15, CNTN2,
SRRM3, PTPRJ, ENSG00000279259, VEGFA, TSPAN13, SLC14A2, LRRC4C, AC008537.4, TANC1, MED12L, CENPS-CORT, ENSG00000255439, PRR5, CHST12, SNX25, FRS2, REV1, HYOU1, MPC1, SLC8A2, EIF2D, NEK7, CDS2, RPS21-DT, PTMA,
SLC20A1, ENSG00000263627, ENSG00000267408, HM13, UGT2B4, PHKG1, ENSG00000255236, FBXW4, PHYHIP, PSMA7, DLGAP4-AS1, WDR43, TRGV3, ARID1B, AGO3, DRAM1, PYGL, CPEB2, SNX19, MTHFSD, PLCG1, TXNRD2, TMEM170A, ROBO1, SEPTIN9-DT,
UGT8, VSIR, CDH26, PDGFA-DT, EEFSEC, TLE6, SRSF11, ENSG00000258665, LRRC42, RAB35, PRR18, CRHR1, PPAN-P2RY11, CTDP1, MAPK1, AC096586.1, ARRDC2, ST7-OT4, BLTP3B-DT, MAPK14, MICALL1, CCDC12, ZCWPW1, PSMD6, ENSG00000259054,
ABHD14A-ACY1, FAHD1, PGM5P2, MASTL, IL18R1, MAPK8IP3, SLC2A1-DT, TM4SF1, MAN2A1, SDK1, KIFBP, IL40, ADSS2, BRD4, ENSG00000280828, PLAUR, SEC31A, SMIM20, DCTN1, ENSG00000225675, ENSG00000233396, NR5A1, VPS13B-DT, ARTN, RHBDL1,
ENSG00000267059, ENSG00000177418, GK5, ATL1, CUL5, RNF216P1, SIDT2, RTN4RL1, ENSG00000273112, TSHZ2, ACBD4, ANKRD40, HIRIP3, ENSG00000213904, CDC20, ENSG00000245910, CD276, KCTD21, SPART, ILF2, SART1, TTC23, FAM117B, LSM14A, STX18-AS1,
AXIN1, SYNE2, ZNF527, CNOT6, MRPL11, LINC01587, PFKFB4, RNA5SP512, PASK, ELOVL2, TNIP1, AC100835.1, SLC37A3, ARAP1, ZNF692, AC093424.1, LACTB, OR4N2, CRYBB2P1, TCF7L2, ENSG00000231409, DHRS4-AS1, ACTB, G2E3, GTF2IRD1,
RAPGEF5, UBE2Q2P6, CD46, MZT2B, Z95114.4, NBPF1, INPPL1, SPHK1, ENSG00000280444, SENP5, C2orf42, TLN1, ZNF775, UQCRB-AS1, CREB3L4, ENSG00000275414, ZBED3, RGS9, EXOC7, RNF14, ZNF692-DT, SPECC1L-ADORA2A, ATP1B3, THEM4, RAB12,
CTDP1-DT, APBA2, AC100793.2, TRABD, ENSG00000280530, MIR6860, BOLA3-DT, FMC1, LOC105370777, PALS2, ENSG00000227262, SMARCD1, ENSG00000280717, RSRP1, PPP1R14B, SPINT1-AS1, ST3GAL5, ENSG00000272921, MIR3153, CEP70, ENSG00000255819, SNRPD1, SPTSSA, CAMTA2, ENSG00000204060,
SMPD4BP, ENSG00000237885, PIK3C2B, HECA, FAM47E, KDM4B, RAB11FIP3, LOC101929494, NXPE3, EPS15L1, NT5M, SMPD4P1, RPS7, TCF20, TPD52L1, KREMEN1, DST, DNAH7, AC244453.2, RNF24, IPPK, CABIN1, AC246785.3, ZNF746, ARIH1,
AMBRA1, PSMD13, RALGAPA2, SLC9D1, TOPBP1, GIPC2, ABLIM2, ENSG00000248350, NIPSNAP2, PAFAH2, PHLDA3, OGG1, NOB1, ENSG00000264300, JCHAIN, PTDSS2, RPA1, RNU6-1276P, HLCS-AS1, TSEN34, ENSG00000256632, PDCD10, NCKAP1, NDUFV2, JDP2,
DBN1, MGME1, MED11, GPR107, AC010319.5, AC011445.2, CCZ1B, IDH1-AS1, DNAAF5, KHDC1-AS1, ZNF839, CFAP206, ENSG00000154874, ENSG00000254780, TMEM120B, AKAP2, RAD9A, ENSG00000260678, USF2, CORO7, ENSG00000272524, BLOC1S3, ADAMTSL5, ENSG00000272710, TDRD7,
NCOA6, CYP2E1, TIA1, ADCK1, CIZ1, PRMT1, ARHGAP40, EHBP1L1, FRMD4B, UBR1, PTGES2-DT, SH2D3A, ENSG00000250048, TPST1, CACTIN, EARS2, MYCL, HNRNPA2B1, MAPK11, RN7SL233P, WRNIP1, LRIG1, INO80, ADAMTS7P4, ZNF652-AS1,
LRBA, IRF6, ZSCAN23, AC078909.1, ENSG00000237956, TM9SF2, DNASE1, MT2A, ENSG00000274430, LIN54, GIGYF2, SDHC, CD80, DPY19L3, C16orf95-DT, AL512598.1, TRIM28, AC008764.5, VPS37D, RAB30, DDX11L5, GTF2H4, IQGAP2, OGFR, TMCC2,
ENSG00000233058, IRF2, ELN-AS1, SEMA4B, ENSG00000124224, MACROD2, NR1H3, MAP3K6, ANXA11, ENSG00000240429, CRELD2, FUBP1, CYB5A, ADAT2, RP9, ELMO1, CARMIL1, TRAF3, DAZAP1, ZSWIM4, ID2, UBE2V1P4, IER2, ENSG00000232118, CPEB2-DT,
SREBF1, PCGF1, PAXIP1-DT, USB1, NCBP3, LRRC37A5P, FMC1-LUC7L2, LMAN1, TBC1D23, POLG, RAB26, SMAD1, ZNF581, AL160291.1, FAM220A, ESD, PRMT3, MIR3189, SELPLG, ENSG00000253997, SIRT7, VDR, PCGF5, UBE2K, R3HDM2,
FAM90A10P, PRELID3BP5, SNUPN, DIAPH3, ENSG00000268870, AP001619.1, NUTM1, RGS19, TMEM54, INTS14, RAB3IL1, METTL8, BX323046.1, SEPTIN7-DT, CA2, SLC28A2-AS1, C9, DUSP16, CAMKK2, SACK1D, ZNF511, LOC107986951, NAPA, ENSG00000178882, KIAA1586,
TCTN3, ZFYVE19, PUDP, IGFBP3, RBM28, ALKBH7, PLK3, TMTC2, ASF1B, MRPL1, MIR4638, ARID3A, GBGT1, VKORC1, CBX4, ENDOG, DDX54, SLC60A1, ENSG00000186301, AL050403.2, SDHAP1, ENSG00000251151, ENSG00000269755, ACSS2, RNASE4,
SHC1, SNX30, SNTA1, SP3, ENSG00000239911, PCDHGA8, SESN1, MTOR, SCNN1D, FYTTD1, SPATA2, SDK2, EIF3B, ATXN2, LOC124904642, ENSG00000272888, DANT2, OR7E101P, TMEM125, CCDC91, MBD3L1, GPRC5B, ZNF213-AS1, AC233992.3, RGL2,
ENSG00000239569, SDE2, AC138207.4, AC008735.2, AL392046.1, ADCY7, ENSG00000224078, RAB37, LINC00620, RNU7-140P, FSTL5, SNX5, SLC26A1, RAE1, MSX1, CLDN23, NFIB, WDR97, SLC35D2, ENSG00000250692, ENSG00000229931, DTX1, BAZ1A, TMED3, ALG12,
SIAH2, LOC105372725, ENSG00000233825, CTDSPL2, TMEM234, LINC03143, SLC66A1, PPP1R1A, PDE5A, ENSG00000228956, CHD4, NOG, CCDC86P2, MIR3928, MIR4487, ENSG00000213888, TVP23B, LINC02609, CYP4B1, XYLB, EMC10, ENSG00000239523, COL21A1, GPR78, C11orf68,
ENSG00000184220, ENSG00000251583, DCBLD2, RNA5S17, STRBP, SSBP1, HKDC1, RGS20, ZNF770, AL355075.4, RPL31, LPGAT1P1, AKNA, RBM45, LOC100506235, SLC35E1, BRPF3, GPC4, ENSG00000223797, TMEM268, SH3BP5L, ENSG00000270419, ADD1, ARL2, ENSG00000227036,
MAT2B, SVIL, ECE2, ARRDC3, TPR, ENSG00000258017, GPR153, KCNH4, ACTL8, SYT1, ENSG00000270681, DPP3, PROM2, MIR4425, CLCC1, PPP1R16B, GSTCD, TRADD, CCDC25, B3GNT3, GPRC5D-AS1, BRF2, AC004054.1, MIDN, Z82244.2,
FGGY, CSPP1, MCPH1, HRG, PCDHB4, STARD13, ENSG00000257433, ZDHHC6, USP53, LRR1, ENSG00000263620, ENSG00000270753, ENSG00000249599, HBD, NPLOC4, TSHR, AC004771.3, MISO1, HTD2, PPA2, XPO6, RTL9, ENSG00000227540, HPS4, RAB3IP,
MPND, KIF18B, SNHG11, ZC3HAV1, TSTD3, ATP5MC3, GFI1B, AP000424.2, ENSG00000253801, CPSF1, RPL23AP79, FKBP11, NDST2, CSHL1, MICA, ENSG00000271849, SCAMP5, FUZ, GORASP2, NOXO1, ZNF20, GRWD1, CBX1, POMGNT1, CYGB,
RPL29P34, MEIS2, LNCTAM34A, LINC01260, XXYLT1, BRIP1, PRKD2, ASXL2, TSPO, MUC20, BMS1P1, UNC119, SBK1, SNORA78, CA13, AL590666.1, DYNC2H1, RRAGA, AL031670.1, ENSG00000279322, PLEKHG2, TMEM35B, KIF13B, PPP1R9B, KCMF1,
PDIA6, UBE2E3, TCFL5, LIMD2, AL009181.1, SIK2, NSMF, ENSG00000272459, EHMT2, CFAP20, ITGA3, TSC1, MBLAC1, ZFPM1, RCCD1, BNIP3L, BHLHE40-AS1, FBXO15, NUBPL, MIR4519, B4GALT6, ATPAF1, KCNK1, PRMT5, VPS36,
RAMP1, ASF1A, FGF9, NUP88, METTL16, NOM1, ENSG00000280266, ENSG00000279766, PIH1D2, HPS6, ENSG00000273674, PPFIA2, KEAP1, GPR108, CSNK1D, ARFGAP2, MNMIP1, NOL12, AP5S1, NDUFA11, SPEN, POLQ, ADAM15, TGIF1, IPO9,
TAFA2, TSPAN4, JPX, SLC8B1, LHX3, BMAL1, ANKMY2, TSPAN12, RPSAP52, RIF1, CAGE1, CARNMT1, GALK1, SLC25A25, DAZAP2, ALG5, AC009403.2, VPS26B, ARHGEF15, TM7SF3, ENSG00000259301, SLCO5A1, TULP1, NCAM2, ENSG00000258384,
MANEAL, ANGPTL6, SNORA79, RPS2P5, NICOL1, DENND4B, GH1, AL357078.1, LSM3, FBXO25, ENSG00000278952, BIRC3, CACNA1D, CDK5RAP2, C15orf61, CEBPA, C1orf220, GPSM3, PDS5B, MYLK, ENSG00000253712, HTR7, PARP2, AC020765.2, ENSG00000257129,
MRPS2, JCAD, SLC24A1, ENSG00000186854, SELENOH, ADGRL2, ENSG00000283352, FAAP20, NFKB1, MRPL52, STYK1, C1orf21, ENSG00000259171, AUNIP, ENSG00000259669, PCBP2, RALGDS, TOR1AIP1, POM121L2, USP43, LINC00886, LDHA, LOXL1, SNX27, ALYREF
